GO term: lipid phosphorylation
Species: Dictyostelium discoideum
Database: Gene Ontology annotations
Description: The process of introducing one or more phosphate groups into a lipid, any member of a group of substances soluble in lipid solvents but only sparingly soluble in aqueous solvents.
Identifier: GO:0046834
Parent terms: is a phosphorylation; is a lipid modification
Aspect: biological process
Evidence codes: ISS sequence or structural similarity

Genes annotated directly (1):
- dgkA (diacylglycerol kinase): involved in, ISS
